Organism: Homo sapiens
Source: ChEA3 tissue library, osteoblast
Content: genes co-expressed with the factor in samples of this tissue

Co-expressed genes (300):
NKX3-2, FOLR1, ST8SIA4, TRIM55, DOK7, FOXD3, TNFRSF13C, NES, PRAME, ACTA1, JPH1, NKX2-8, LHX6, MNX1, XIRP2, BMP7, MYOG, LBX1, HMX1, ACTC1, MYMK, TNNC1, DUSP9, FOXR1, MPO,
CKM, ASB5, TAC3, HOXB3, CDH15, L1CAM, MEPE, UTF1, KCNH2, MMP9, PAX7, VGLL2, MYOD1, CYP4F32P, MAGEB2, RP11-408E5.4, AC006548.26, AC073464.11, AP000362.1, CASP1P1, CH17-60O17.1, CH17-60O17.4, CTD-2272G21.1, CTD-2526L21.2, CTD-2587H24.4,
CTD-2651B20.2, DUX4L10, DUX4L11, DUX4L14, DUX4L15, ENSAP3, FAM8A3P, FGFR1OP2P1, GAGE12C, GAGE12D, GKN3P, HBZ, HMGB1P29, IGHV3-79, IGLV3-29, IGLV7-46, KRTAP8-2P, LA16C-349E11.1, MGAT2P1, MRPL50P1, MTCO2P4, MYCLP2, NCOR1P3, OR8S21P, PPP1R2P5,
RP11-1149M3.2, RP11-130N24.2, RP11-16F15.4, RP11-179A10.3, RP11-197B12.1, RP11-294C11.11, RP11-300I6.5, RP11-366M4.14, RP11-432M8.19, RP11-544M22.3, RP11-636N17.1, RP11-983G14.2, RP4-607J2.1, RPL7P3, RPP40P2, SSR1P2, TRBV12-2, TRIM43CP, UGT1A5, USP17L12, USP17L21, VDAC1P12, VN1R91P, IGHV3-42, PPP1R26P3,
RP1-66C13.4, RP11-294C11.3, TRIM51BP, UNCX, CIR1P2, IRS4, SHD, RP6-24A23.6, MYF5, GATA5, OR10R3P, RAPSN, TNNI1, CDX2, GZMB, MAGEB6, ELAVL2, GNAZ, F13A1, HOXB6, RP11-320N7.1, GPR179, AC006022.4, AF238380.8, FAM166AP1,
FGF4, FIGLA, IL6RP1, MS4A13, OR7E83P, RP11-230C9.1, RP5-1100H13.3, RP5-831C21.1, SPIC, TRIM49D1, YY1P1, WT1, MSTN, RP1-302G2.5, C6orf15, NCAPGP2, ACTB, CHRND, MYH7, LTK, SOX8, BECN2, WNT3A, OR2W3, MYL1,
GABRA3, XAGE1A, MYL11, POU4F1, MYBPC1, HS3ST5, SP9, SMYD1, NPY5R, BEND4, NKX2-1, MYL2, BPIFA1, HOXB5, FITM1, SOX21, PAGE2, NOP56P2, ACP5, ALPK3, KLHL41, NGFR, ADGRA1, EPHA7, KCNQ2,
CHRNA1, HOXB8, CT45A10, UTS2R, MB, CAV3, ELMOD1, AVPR2, TBX20, DLL1, PRRT4, NKX2-4, CAMKV, PRR35, FNDC5, RP11-775A1.2, MYO18B, CBFA2T3, CST5, DUSP13B, TNNT2, OR2L1P, SGCA, RP11-723C11.2, KLK8,
MYBPH, SFRP5, SAGE1, SBK2, FLT4, MAGEC3, DUX4L13, GH2, IGHVII-65-1, INSM1, KRT8P13, COX7BP1, GBX1, NRAP, GALNT13, TRIM58, XIRP1, VSIG2, HOXB9, LAD1, MAGEA12, LYPD6, ARPP21, NNAT, AMH,
PITX3, MYCL, GATA4, RP1-85D24.1, MAGEA4, MYF6, HOOK1, PBX3, MAGEA2, TCF15, TRGV2, PAGE5, IGFBPL1, GATM, PRDM13, MAPK15, MYO3A, ILF3, PDX1, VAMP8, MAGEA1, KLHL40, EN2, RBFOX1, CHRNG,
HOXA1, HAND1, FAM163B, SFTA3, SH2B2, LMTK1, OLIG2, HJV, MEGF10, AC079987.2, RP13-26D14.2, BHLHE23, CARD18, GRPEL2P3, IGHV7-81, IGLC3, OR2AT2P, OR7E163P, RP11-273P3.1, RP11-63E5.1, ADGRG6, NCAM1, AIRE, SCGB1C1, TRDV2,
FXYD6, RBM24, PPP2R2B, RP11-551L14.8, QRFPR, HOXA2, ARHGAP4, MATK, SKP2, IL7R, CNTROB, CTD-2318O12.1, LMNB1, ZBED10P, HOXB4, AGAP12P, PIF1, CHRNA4, VASH2, SAMD12, MGAT5B, RASGRF1, SMPX, KIF18B, RP11-872D17.8

Transcription factor: FOXG1 (forkhead box G1)
